Organism: Homo sapiens
Source: Enrichr library BioPlex 2017
Set type: proteins that physically interact with the named protein or belong to its complex
Resource: http://bioplex.hms.harvard.edu/

Genes (21):
- CTNNA1 (catenin alpha 1)
- CTNNAL1 (catenin alpha like 1)
- DTNA (dystrobrevin alpha)
- DTNB (dystrobrevin beta)
- HAUS1 (HAUS augmin like complex subunit 1)
- HAUS4 (HAUS augmin like complex subunit 4)
- IFIT5 (interferon induced protein with tetratricopeptide repeats 5)
- KIF23 (kinesin family member 23)
- LONRF3 (LON peptidase N-terminal domain and ring finger 3)
- LPAR6 (lysophosphatidic acid receptor 6)
- LRRC8E (leucine rich repeat containing 8 VRAC subunit E)
- OSBPL1A (oxysterol binding protein like 1A)
- PALS2 (protein associated with LIN7 2, MAGUK p55 family member)
- SIRT2 (sirtuin 2)
- SNTA1 (syntrophin alpha 1)
- SNTB1 (syntrophin beta 1)
- SNTB2 (syntrophin beta 2)
- SNTG2 (syntrophin gamma 2)
- TRIM41 (tripartite motif containing 41)
- UTRN (utrophin)
- WDR54 (WD repeat domain 54)

Gene list: DMD
